positive regulation of synaptic transmission, cholinergic
Drosophila melanogaster, Gene Ontology annotations

Any process that activates, maintains or increases the frequency, rate or extent of cholinergic synaptic transmission, the process of communication from a neuron to another neuron across a synapse using the neurotransmitter acetylcholine.

Identifier: GO:0032224
Synonyms: up regulation of synaptic transmission, cholinergic; up-regulation of synaptic transmission, cholinergic; upregulation of synaptic transmission, cholinergic
Parent terms: is a regulation of synaptic transmission, cholinergic; is a positive regulation of synaptic transmission
Regulates: positively regulates synaptic transmission, cholinergic
Aspect: biological process
Evidence codes: IBA biological aspect of ancestor; IMP mutant phenotype

Genes annotated directly (3):
- na (narrow abdomen): involved in, IBA
- stas (Stasimon): involved in, IMP PMID:23063131
- Smn (survival motor neuron): involved in, IMP PMID:23063130; IMP PMID:23063131
